# TG(18:1(9Z)/22:4(7Z,10Z,13Z,16Z)/18:4(6Z,9Z,12Z,15Z))

Organism: Homo sapiens
Source: Harmonizome dataset HMDB Metabolites of Enzymes
Set type: metabolite
Association: protein-metabolite associations by manual literature curation
Measurement: association by literature curation

Genes (34):
APOA1 APOA4 APOA5 APOB APOC3 APOE CD36 CEL CES1 CETP CPT1A CPT1B CPT2 DGAT1 DGAT2 LIPA LIPC LIPE LIPF LIPG LPL MGLL MOGAT1 MOGAT2 MOGAT3
MTTP P4HB PLB1 PNLIP PNLIPRP1 PNLIPRP2 PNPLA3 PNPLA4 SLC27A1

Link: http://www.hmdb.ca/metabolites/HMDB50135
